Organism: Homo sapiens
Source: Alliance of Genome Resources disease annotations
Evidence codes: IAGP association of genotype and phenotype

Associated genes (2):
- COL6A1 (collagen type VI alpha 1 chain): implicated, IAGP; IAGP PMID:8782832
- COL6A2 (collagen type VI alpha 2 chain): implicated, IAGP PMID:8782832

Disease: Bethlem myopathy 1A
A Bethlem myopathy that has material basis in heterozygous mutation in the COL6A1 gene on chromosome 21q22.
Identifier: DOID:0061198
Synonyms: BTHLM1A
Parent terms: is a Bethlem myopathy; is a autosomal dominant disease
